# regulation of extracellular exosome assembly

Organism: Rattus norvegicus
Source: Gene Ontology annotations
Aspect: biological process
Evidence codes: IEA electronic annotation; ISO sequence orthology

Any process that modulates the frequency, rate or extent of extracellular vesicular exosome assembly.

Genes annotated directly (3):
- Pdcd6ip (programmed cell death 6 interacting protein): involved in, ISO
- Stam (signal transducing adaptor molecule): involved in, IEA; ISO
- Tsg101 (tumor susceptibility 101): involved in, ISO

Further genes annotated to more specific terms (3):
- Sdc1 (syndecan 1)
- Sdc4 (syndecan 4)
- Sdcbp (syndecan binding protein)

Identifier: GO:1903551
Synonyms: regulation of extracellular vesicular exosome assembly
Parent terms: is a regulation of organelle assembly
Regulates: regulates extracellular exosome assembly
Child terms with annotated genes: positive regulation of extracellular exosome assembly (4)
